autoimmune optic neuritis
Rattus norvegicus, Rat Genome Database disease ontology annotations

An autoimmune disease of peripheral nervous system that is located in the neuron projection bundle connecting eye with brain.

Identifier: DOID:0040089
Parent terms: is a autoimmune disease of peripheral nervous system; is a optic neuritis
Evidence codes: ISO sequence orthology

Genes annotated directly (1):
- Nefh (neurofilament heavy chain): severity, ISO PMID:23316360
